Streptomyces globisporus: curated Gene Ontology annotations
Source: UniProt-GOA
Evidence codes: IDA direct assay

L-tyrosine 2,3-aminomutase activity (molecular function, GO:0050368)
- Q8GMG0 (MIO-dependent tyrosine 2,3-aminomutase): enables, IDA PMID:20577998

oxidoreductase activity, acting on the CH-CH group of donors (molecular function, GO:0016627)
- sgcG (2-amino-4-deoxychorismate dehydrogenase): enables, IDA PMID:18182490

transaminase activity (molecular function, GO:0008483)
- sgcD (2-amino-4-deoxychorismate synthase): enables, IDA PMID:18182490

tyrosine ammonia-lyase activity (molecular function, GO:0052883)
- Q8GMG0: enables, IDA PMID:20577998

antibiotic biosynthetic process (biological process, GO:0017000)
- sgcG: involved in, IDA PMID:18182490
- sgcD: involved in, IDA PMID:18182490

toxin biosynthetic process (biological process, GO:0009403)
- Q8GMG0: involved in, IDA PMID:12183628
